# Pparg (peroxisome proliferator activated receptor gamma) (part 6 of 7)

Organism: Mus musculus
Source: UniBind robust binding sites
Method: ChIP-seq peaks with a well-placed motif match, within 1000 bases of a transcription start site; from most of the collection's experiments

Genes with a site, most supported first, continued:
Amdhd1, Gm15963, Gm48868, Gm47600, Mrpl42, Gm47724, ENSMUSG00000094523, Gm48521, Poc1b, ENSMUSG00000055108, Dusp6, ENSMUSG00000112544, ENSMUSG00000112706, Tspan8, ENSMUSG00000096357, ENSMUSG00000112711, 4933411E08Rik, Gm33677, Gm16166, Tbk1, Xpot, D930020B18Rik, Sros1, Mir8104, Mirlet7i,
ENSMUSG00000112237, Mir546, Gm23664, Inhbe, Ackr5, Rbms2, Apon, Mir6915, Ikzf4, Tespa1, Drg1, Inpp5j, Mtfp1, Gm11955, Rnf215, Osm, Gm24958, ENSMUSG00000104880, Rasl10a, Ccdc117, Ccdc201, Tns3, Gm11998, Etaa1, ENSMUSG00000086468,
Lgalsl, Gm12037, ENSMUSG00000082576, Commd1, Commd1b, Papolg, ENSMUSG00000084769, Gm22588, Psme4, Nprl3, Npm1, Spdl1, ENSMUSG00000085090, Rars1, ENSMUSG00000080749, Pttg1, Gm12153, ENSMUSG00000082750, Lsm11, Adam19, Mir8100, ENSMUSG00000086981, Sgcd, Gm5431, Gm12185,
Tgtp1, Mgat4b, N4bp3, D930048N14Rik, Gm12207, Shroom1, Gm74490, Rad50, Slc22a21, P4ha2, Rapgef6, ENSMUSG00000081107, Gm24582, Zfp692, Trim11, 2310058D17Rik, ENSMUSG00000081262, ENSMUSG00000108457, ENSMUSG00000098349, Alkbh5, Epn2, ENSMUSG00000087120, Fbxw10, ENSMUSG00000087058, Mir6406,
Ntn1, Pik3r5, Borcs6, ENSMUSG00000088787, Mir6924, Phf23, Dlg4, Bcl6b, Slc25a11, Rnf167, Nlrp1a, Smtnl2, Atp2a3, Ncbp3, Mir132, Mir212, 1700016P03Rik, Slc43a2, Mir3971, Tlcd3a, Git1, Flot2, Nek8, Bltp2, Aldoc,
Lyrm9, Rab11fip4os1, Gm24454, Psmd11, Cdk5r1, Myo1d, ENSMUSG00000081663, Gm17268, ENSMUSG00000081828, Heatr9, ENSMUSG00000065307, E230016K23Rik, Rpl9-ps1, Ccl3, Wfdc17, ENSMUSG00000084666, Znhit3, Appbp2, Smg8, Ppm1e, ENSMUSG00000081304, 2210409E12Rik, Mmd, Cox11, Stxbp4,
Tom1l1, Xylt2, Gm11542, Col1a1, Snf8, Gm22423, ENSMUSG00000078706, Epop, Gm11630, Smarce1, Gm11940, ENSMUSG00000086163, ENSMUSG00000087265, Ccr10, Gm11585, Lsm12, ENSMUSG00000086283, Kif18b, Gm11659, ENSMUSG00000106014, Kpna2, ENSMUSG00000081103, Mir6932, Cacng5, ENSMUSG00000084978,
Gm11668, Slc16a6, Sox9, Slc39a11, 1700092K14Rik, Cd300ld, Cd300e, Nt5c, Jpt1, Gm25364, Slc25a19, Llgl2, Sphk1, Sphkos, Cygb, Mxra7, Tnrc6c, Afmid, Tk1, Baiap2, Oxld1, Ccdc137, Myadml2, Myadml2os, Notum,
Gps1, Rfng, Slc16a3, Gm12589, Gm48001, Atad2b, 2810032G03Rik, Rhob, 1700022H16Rik, Osr1, Gm48774, Gm48792, Rad51ap2, Gm18114, Gm48605, Slc66a3, Gm48667, Gm25821, Gm47705, Rsad2, Rnaseh1, Eipr1, Gm48080, Pxdn, Sntg2,
Sh3yl1, Acp1, Gm16267, Gm47506, ENSMUSG00000089043, ENSMUSG00000113792, ENSMUSG00000113933, Foxg1, Scfd1, Gm47399, Gm47431, ENSMUSG00000113467, Mipol1, Prps1l3, Klhdc1, Atl1, Map4k5, Gm48695, Gm48847, ENSMUSG00000113707, ENSMUSG00000114028, Jkamp, L3hypdh, 2210039B01Rik, Snapc1,
Rhoj, Mir5135, Rdh12, Gm30025, Gm40474, Dnal1, Fam161b, Gm47817, Fos, Flvcr2, Irf2bpl, Gm18499, Ism2, Dio2, Gm26512, Ttc8, Gm47116, Kcnk13, ENSMUSG00000112999, Gm20702, Serpina3f, Gm24334, Gm47650, Ccdc85c, ENSMUSG00000112971,
ENSMUSG00000112981, Gm47187, ENSMUSG00000113361, Rcor1, ENSMUSG00000097081, Pld4, Clba1, Btbd6, 9230104M06Rik, Mta1, Ighv8-7, Esyt2, Gm48079, ENSMUSG00000114195, Gm28155, Prl2c2, Gpr137b, Gm48783, Gm47884, Gli3, Rala, ENSMUSG00000113528, Epdr1, Sfrp4, Aoah,
H2ac14-ps, H2bc14, H4c12, H4c18, ENSMUSG00000106440, ENSMUSG00000081576, Pom121l2, H4c9, H2bc11, H2ac11, ENSMUSG00000105433, Zfp322a, H2bc7, H2ac7, ENSMUSG00000105924, H1f4, Slc17a1, Carmil1, Gm11340, Ripor2, Prl8a9, ENSMUSG00000113216, 1700018A04Rik, ENSMUSG00000086144, Serpinb9,
Serpinb9e, Serpinb9f, Gm47065, Slc22a23, Gm48629, Cdyl, Gm47709, Ly86, Gm47731, Gm47753, ENSMUSG00000114525, Gm47348, Gm47352, Mak, Gm26877, Rnf182, Fam8a1, Dek, ENSMUSG00000114681, Ogn, Gm25394, Spin1, Gm47554, S1pr3, Sema4d,
Syk, Auh, Gm48623, Uimc1, Rgs14, Zfp808, ENSMUSG00000076246, Zfp935, Platr25, ENSMUSG00000113257, Gm47387, Gm47123, Gm49532, Ptdss1, Mterf3, Rslcan18, Zfp748, 9430065F17Rik, ENSMUSG00000052909, Ice1, Gm36607, Gm36529, ENSMUSG00000086743, ENSMUSG00000114836, ENSMUSG00000114506,
Edil3, Vcan, Zfyve16, Tbca, Wdr41, Zbed3, Gm48133, Gm21976, Foxd1, ENSMUSG00000114414, Map1b, Gm26559, Naip1, Gm54655, Erbin, Lrrc70, Ercc8, Ndufaf2, ENSMUSG00000098836, ENSMUSG00000099323, Mir1904, Gapt, Setd9-ps, Ncf2-rs, Mcidas,
Gm9848, ENSMUSG00000114715, Arl15, Emb, Gm17509, Fgf10, Zbtb35, Tcstv4, Gm48860, Gm48312, Dnajc9, Myoz1, Zswim8, Samd8, Polr3a, Gm47907, ENSMUSG00000114232, Mir3075, ENSMUSG00000114922, Zcchc24, Gm49616, Lrtm1, Nt5dc2, Dnah1, Gm49217,
ENSMUSG00000115813, Ogdhl, Gm28651, Vstm4, Wdfy4, Mmrn2, Gm17110, Gm8194, Gpr137c, Gm49125, Bmp4, 4933425B07Rik, Gm49319, Gm48917, Mir378c, Gm18811, Gch1, Gm49004, Gm49307, Ttc5, ENSMUSG00000115312, Gm49038, Ear14, Gm16617, Hnrnpc,
Sall2, Or4e2, Prmt5, Psmb5, Gm17606, Mir6948, ENSMUSG00000072492, Mcpt2, Zmym5, ENSMUSG00000090881, Phf11a, Phf11b, Sgcg, Arl11, ENSMUSG00000097997, ENSMUSG00000098626, Mir6541, Xkr6, Nuggc, ENSMUSG00000057913, Gm47010, Bin3, Cysltr2, Gm17233, Lpar6,
Lcp1, Zc3h13, Gm49001, Gm49002, Wbp4, Mir759, Gm9748, 9330188P03Rik, Mir6390, Gm23437, Mir18, Mir17, Mir19a, Gm49033, Gm49031, Ggact, 4930594M22Rik, Fbxo4, Prkaa1, ENSMUSG00000088749, Spef2, Gm49240, Golph3, Gm38341, Myo10,
ENSMUSG00000115554, ENSMUSG00000115641, Gm49283, ENSMUSG00000088062, ENSMUSG00000115685, Gm22208, Gm15940, Gm41307, ENSMUSG00000115547, Baalc, ENSMUSG00000115070, Cthrc1, ENSMUSG00000115230, Gm41311, Gm24751, Rspo2, Csmd3, Ext1, ENSMUSG00000115477, Enpp2, Dscc1, Gm9920, Sntb1, ENSMUSG00000115200, Slc22a22,
ENSMUSG00000061490, Gm19510, Lratd2, Myc, ENSMUSG00000098595, Phf20l1, Gm49460, Ptp4a3, Gm22106, 4933427E11Rik, Jrk, Ly6a, Gm9568, Naprt, Puf60, ENSMUSG00000115332, Gpaa1, Scrt1, Lrrc14, Recql4, Il2rb, Mfng, Lgals2, Gm10865, Gm10863,
Tomm22, Gtpbp1, Dnal4, Nptxr, Gm24204, Gm49512, 8430426J06Rik, ENSMUSG00000091492, Gm49406, Snu13, Gm49502, Gm20324, ENSMUSG00000116338, ENSMUSG00000075511, ENSMUSG00000116041, Parvb, Cerk, ENSMUSG00000086424, Gm22818, Brd1, Mov10l1, Adm2, Shank3, Alg10, Mir7648,
Lrrk2, Ano6, ENSMUSG00000097643, ENSMUSG00000093529, Slc38a2, Amigo2, Gm49506, Rapgef3os1, ENSMUSG00000087397, Snora2b, Spmip11, Cacnb3, Dnajc22, ENSMUSG00000095635, Asic1, Gpd1, Cox14, ENSMUSG00000090500, Gm49495, Gm20564, Galnt6, AU021063, ENSMUSG00000052414, Hoxc13, Hoxc4,
ENSMUSG00000102297, D930007P13Rik, Gpr84, Zfp597, ENSMUSG00000085048, Sec14l5, Mettl22, ENSMUSG00000087384, Snn, 1700003L19Rik, Gm15868, ENSMUSG00000116213, Gm18334, Ppm1f, Gm49595, Scarf2, Gm49580, Dgcr8, B3gnt5, Yeats2, ENSMUSG00000088049, Dvl3, Gm16618, Camk2n2, Gm16863,
2510009E07Rik, Gm49607, Gm5962, 9230117E06Rik, Fetub, Kng1, C730014E05Rik, Gm37419, P3h2, Il1rap, Gmnc, Gm32312, Cpn2, Atp13a3, ENSMUSG00000116581, Pigz, Gm49731, Ncbp2, Ncbp2as2, Wdr53, Fbxo45, Gm15829, Lrrc58, Poglut1, Igsf11,
Mir3081, Boc, Gm15591, Gm15638, Ccdc54, ENSMUSG00000022639, Cep97, Gm22422, Abi3bp, Tfg, Col8a1, Dcbld2, ENSMUSG00000086827, Gm20942, Gm49701, Crybg3, Vgll3, Samsn1, ENSMUSG00000050299, Gm21816, Gm49589, App, Gm49572, Rwdd2b, Gm49614,
Gm49723, Erg, Ets2, ENSMUSG00000085329, Gm15340, Bace2, Ripk4, Tiam2, Tulp4, ENSMUSG00000099384, Gm49962, Gm49959, Mas1, Zfp54, Zfp52, 6330415G19Rik, Tnfrsf12a, Paqr4, Prss27, Pdpk1, Dnase1l2, Caskin1, Npw, Meiob, Mrps34,
Eme2, Tsr3, Gnptg, Mir3082, Gm16278, Mrpl28, Rgs11, Arhgdig, Gm50269, Syngap1, Gm50253, Gm49790, Smim29, Gm49741, Rps10, ENSMUSG00000087387, Gm49804, Scube3, Gm49861, ENSMUSG00000095947, Cpne5, Tbc1d22b, Tmem217b, Gm28052, Gm30571,
Cyp4f15, Zfp952, Or10h28, Zfp81, ENSMUSG00000092512, AA388235, Gm50333, Gm50335, Gm20493, Psmb8, Rnf5, Dxo, Whr1, Msh5, ENSMUSG00000079505, Dhx16, H2-T13, H2-T10, ENSMUSG00000092277, 2410017I17Rik, H2-T7, H2-T5, Gm20478, ENSMUSG00000092457, Gabbr1,
Or2h2, Or1o2, Pla2g7, 1700071M16Rik, Mrps18a, Cul9, Ubr2, Trerf1, Taf8, Usp49, Trem4, Treml6, Treml1, Gm49893, Slc5a7, Stap2, Ubxn6, Mir6977, Catsperd, Mllt1, Tnfsf9, Gm11110, Vav1, Efna5, Gm17133,
Txndc2, Rab31, Mtcl1, Gm49937, Gm47471, Ptprm, Akain1, ENSMUSG00000096988, Dlgap1, Gm49905, Spdya, E330032C10Rik, Memo1, Nlrc4, Gm50034, Eif2ak2, ENSMUSG00000117518, Arhgef33, Gm10190, ENSMUSG00000117375, Gm24240, Rpl21-ps7, ENSMUSG00000117442, ENSMUSG00000117446, Gm49967,
ENSMUSG00000117393, ENSMUSG00000100345, Gm18832, Ppp1r21, Nrxn1, Gm7400, Gm50065, ENSMUSG00000117484, Gm50079, Lama3, Hrh4, Dtna, Gm49980, Ercc3, Gm22788, Prob1, C330008A17Rik, 4930471G03Rik, Cystm1, Hbegf, Gm50199, Gm38097, Pcdhga2, Gm41708, ENSMUSG00000092935,
Mcc, Tmed7, Cdo1, Gm49972, Commd10, ENSMUSG00000117588, Sema6a, Csnk1g3, Gm37337, ENSMUSG00000088617, Gramd2b, ENSMUSG00000118153, Lmnb1, Rbm22, Ndst1, Grpel2, 1500015A07Rik, Afap1l1, Onecut2, Atp8b1, ENSMUSG00000114210, ENSMUSG00000118163, ENSMUSG00000117992, Gm50118, Gm50259,
Me2, Gm10532, Zbtb7c, ENSMUSG00000118004, Slc14a1, Gm18978, ENSMUSG00000118301, Nfatc1, Gm50350, Gm50311, Timm21, Fbxo15, ENSMUSG00000082848, Cabp2, Coro1b, ENSMUSG00000097233, Tbc1d10c, Ppp1ca, Gm50251, Gm50230, Mir6985, Lrfn4, Ccs, Ccdc87, B4gat1,
Gm50388, Cnih2, Klc2, ENSMUSG00000117710, Gm37376, ENSMUSG00000098865, Tigd3, Gm50151, Fermt3, 9830166K06Rik, Bscl2, ENSMUSG00000117700, Ms4a6d, Prune2, Gm50276, Gcnt1, C730002L08Rik, ENSMUSG00000118047, ENSMUSG00000098739, C330002G04Rik, Gm41821, Fxn, Pip5k1b, ENSMUSG00000117979, Dock8,
Gm34432, Gm35438, Vldlr, Plpp6, Jak2, Ric1, Ranbp6, Rpl31-ps20, ENSMUSG00000114443, Fra10ac1, Gm42723, Pdlim1, Blnk, Morn4, ENSMUSG00000118354, Gm50323, Mrpl43, Twnk, Pitx3, Actr1a, Cfap58, AA387883, Gm16299, Gm50273, Gpam,
ENSMUSG00000118099, Gm32492, Afap1l2, Emx2, Gm36988, Sephs1, Ccdc3, Camk1d, ENSMUSG00000103570, Itih2, Gm13261, ENSMUSG00000086882, Bmi1, 4921504E06Rik, Hnmt, Psd4, Gm13415, Gm38383, Arrdc1, Dph7, Ndor1, Tmem203, ENSMUSG00000087595, Snora17, Slc2a6,
Rxra, Col5a1, ENSMUSG00000085766, F730016J06Rik, ENSMUSG00000100747, ENSMUSG00000085491, Exosc2, LOC139307843, ENSMUSG00000090157, Gm37169, ENSMUSG00000089596, Mvb12b, ENSMUSG00000086904, Psmd5, Glt6d2, Lhx2, Rpl35, Arpc5l, Ppp6c, Kynu, ENSMUSG00000098320, Gm13475, Epc2, Kif5c, Gm28639,
Galnt13, Gm24549, Tanc1, Baz2b, Fap, Bbs5, Map3k20, Cdca7, ENSMUSG00000086546, Hoxd9, Hoxd3, ENSMUSG00000086813, Ift70a2, Itga4, Gm22606, ENSMUSG00000097187, 4930443O20Rik, Pacsin3, ENSMUSG00000080507, Creb3l1, 4631405J19Rik, Alx4, ENSMUSG00000075020, ENSMUSG00000082328, Elf5,
Gm13878, Platr14, Cstf3, Depdc7, Elp4, Immp1l, Bbox1, Katnbl1, ENSMUSG00000077705, ENSMUSG00000085448, Scg5, ENSMUSG00000085222, Meis2, Rasgrp1, Gm13985, Phgr1, Disp2, Gm14137, Pla2g4e, ENSMUSG00000087555, Capn3, Map1a, Gm14978, Hypk, Serinc4,
Gatm, Sema6d, Myef2, ENSMUSG00000053615, Cep152, Secisbp2l, Slc27a2, ENSMUSG00000074846, Gm29010, Anapc1, Fbln7, Ptpra, Slc4a11, AU019990, Mcm8, Trmt6, ENSMUSG00000086650, ENSMUSG00000085709, Gm36967, Macrod2, Sec23b, ENSMUSG00000092758, ENSMUSG00000098763, Zfp937, Zfp442,
Gm14142, Nanp, Nsfl1c, ENSMUSG00000087433, Defb26, Xkr7, Pofut1, Snta1, Trpc4ap, Nfs1, Romo1, Phf20, ENSMUSG00000076231, ENSMUSG00000081751, Gm14224, Tgif2, 5730471H19Rik, Mtcl2, ENSMUSG00000084113, Bpi, Gm14202, Srsf6, Tox2, Sys1, Gm14302,
Gm20458, Wfdc8, ENSMUSG00000088226, Cd40, Slc2a10, Gm28163, B4galt5, Nfatc2, Zfp217, Gm18917, ENSMUSG00000082765, Gm14410, Zfp971, Sycp2, Gm14339, Pkia, Gm37918, 1700010I02Rik, Gm37647, C030034L19Rik, Gm17806, ENSMUSG00000088004, ENSMUSG00000104092, Sirpb1c, ENSMUSG00000069074,
ENSMUSG00000065361, ENSMUSG00000102505, Gnb4, Usp13, ENSMUSG00000085655, 4930594O21Rik, Gm43820, Rpl31-ps15, ENSMUSG00000077728, ENSMUSG00000105360, ENSMUSG00000089520, Sclt1, Pcdh18, Gm37199, ENSMUSG00000077420, Gm5103, Gm38000, Gm30074, ENSMUSG00000102510, Gm43472, Gm5641, Gm25132, Med12l, Gm43570, ENSMUSG00000036381,
Gm37715, Aadacl2fm3, P2ry1, ENSMUSG00000102564, Gm9701, Vmn2r3, Ptx3, Rsrc1, Mlf1, ENSMUSG00000103718, Arl14, Gm5277, Gm24150, Gm3513, Tmem144, ENSMUSG00000102191, Pdgfc, Ctso, Map9, Lrrc71, Tmem79, ENSMUSG00000103304, Mir1905, Gon4l, Hcn3,
Pmvk, Chrnb2, ENSMUSG00000105350, Gm15265, Mir7013, Sema6c, Cdc42se1, Mllt11, Hmgb1-ps5, Ca14, Mtmr11, Gm42743, H3c13, Gm20628, H2bc18, Fcgr1, ENSMUSG00000097041, Txnip, Lix1l, Acp6, Gm42819, Ptgfrn, Cd2, Igsf3, Atp1a1,
Vangl1, ENSMUSG00000089916, Tspan2, Tspan2os, Bcas2, Trim33, Ptpn22, Gm43331, Chil6, Gm43070, Gnai3, Amigo1, Gm37859, Gm42457, Gm42893, ENSMUSG00000106455, 4930432M17Rik, Arsj, Gm42514, Gm42970, Gm43652, ENSMUSG00000106437, Pitx2, Cfi, Npnt,
Gm4861, Gm43446, ENSMUSG00000064960, Clca3a1, Gm43240, ENSMUSG00000105619, Znhit6, Gm43408, Gm25627, Gm31739, ENSMUSG00000105698, Usp33, Pigk, Gm40182, Gm38139, Gm26456, Gm43527, ENSMUSG00000105803, Tmem68, Tgs1, Mos, ENSMUSG00000086052, Ca8, ENSMUSG00000086233, Gem,
Tmem67, Rbm12b2, Gm37355, ENSMUSG00000078772, Atp6v0d2, Bach2, ENSMUSG00000087758, 4930509K18Rik, B4galt1, Gm25637, Sigmar1, Tpm2, ENSMUSG00000086205, Stra6l, Coro2a, Gm568, Msantd3, Cavin4, ENSMUSG00000081770, ENSMUSG00000061619, ENSMUSG00000086267, Slc44a1, Zfp462, ENSMUSG00000081504, Gm12507,
ENSMUSG00000083834, Gm12578, Ptgr1, Gm12593, ENSMUSG00000073843, ENSMUSG00000096713, Tnfsf15, ENSMUSG00000087540, ENSMUSG00000080793, ENSMUSG00000086413, Rps6, Ifne, Larp7-ps, ENSMUSG00000081096, Atg4c, Ror1, Cachd1, E130102H24Rik, Gm12737, Gm25827, ENSMUSG00000082043, Atpaf1, ENSMUSG00000082592, Mutyh, Toe1,
Kif2c, Dmap1, Dph2, Artn, Tie1, Slc2a1, Smap2, Rlf, Ppt1, Dnali1, Zc3h12a, Eva1b, Clspn, Smim12, Zcchc17, Snrnp40, ENSMUSG00000093793, Sdc3, Laptm5, Tmem200b, Gm17300, Gm24762, Fam76a, Nudc, Dhdds,
Crybg2, Pdik1l, Gm12982, Gm12991, Rcan3, Nipal3, Cnr2, Hmgcl, Asap3, Lactbl1, Ephb2, C1qa, Ldlrad2, Rap1gap, Rap1gapos, ENSMUSG00000078519, Kif17, Gm13030, Akr7a5, Slc66a1, Aldh4a1, Mir7020, Padi2, Cplane2, ENSMUSG00000093180,
Kazn, Pdpn, Pramel12, Vps13d, Zfp984, Gm20707, ENSMUSG00000078494, Mir7022, Fbxo6, Fbxo44, Casz1, Rpsa-ps12, Pik3cd, Errfi1, 1700045H11Rik, Klhl21, Hes2, Gm13096, Hes3, Gm13645, Nphp4, ENSMUSG00000083078, Pank4, 5830444B04Rik, Cdk11b,
Gm16023, Dvl1, ENSMUSG00000105800, Gatad1, Mterf1a, Wdr46-ps, ENSMUSG00000085352, Gm21083, Psmc2, Pus7, ENSMUSG00000118576, Mir671, Wdr86, ENSMUSG00000088842, Gm43776, Tyms, ENSMUSG00000085099, Gm9899, ENSMUSG00000107078, Gm43694, Uvssa, Tnip2, Nop14, Grk4, ENSMUSG00000107307,
ENSMUSG00000106813, Cc2d2a, ENSMUSG00000105136, Gm43509, Slit2, Gm42461, ENSMUSG00000106808, Gm43837, Gm42566, Gm42728, Rhoh, ENSMUSG00000093070, Gm43323, 1700126H18Rik, Slc30a9, ENSMUSG00000106837, Gm42466, 4930425K10Rik, Gabrg1, Gm43499, Sgcb, 1700019F05Rik, Gm6116, Gm42576, Gm18345,
Igfbp7, Gm43368, Cxcl5, Gm43085, Mthfd2l, Gm33100, Prkg2, Gm17092, ENSMUSG00000085915, Gm42619, ENSMUSG00000104684, ENSMUSG00000088474, ENSMUSG00000095133, Ibsp, Lrrc8c, Gm43593, Slc49a3, ENSMUSG00000060730, Zfp1007, A430073D23Rik, Mn1, ENSMUSG00000105376, Ccdc121rt3, Gm43759, Gm42864,
ENSMUSG00000106191, Coro1c, Ssh1, Mir7028, Prkab1, Gm9754, Gm26411, Gm7538, ENSMUSG00000085708, Gm10390, Oas1c, Oas1b, 4932422M17Rik, Bcl7a, ENSMUSG00000087336, Gm43133, Clip1, Hcar2, Ubc, Gm10382, Gm43752, Tpst1, Gm43186, Ncf1, Mettl27,
Wbscr25, Fzd9, Tmem120a, Polr2j, Pop7, 9130604C24Rik, Tfr2, Gm36266, Zcwpw1, Pilrb2, Zfp113, Lamtor4, ENSMUSG00000106127, Cyp2w1, Gm42424, Chst12, Rnf216, Rbak, Gm42501, Baiap2l1, Dmrt1i, Slc7a1, ENSMUSG00000107098, 4930505K14Rik, Gm43332,
Gm43152, Zar1l, N4bp2l1, ENSMUSG00000107387, Asb4, Dlx5, Gm8428, A430035B10Rik, Gpr85, Gm29591, Capza2, ENSMUSG00000098767, ENSMUSG00000098570, ENSMUSG00000098791, Gm42573, Iqub, Arf5, Mir129-1, Garin1b, Mir182, 1700012C14Rik, Mest, Podxl, Gm14540, Lrguk,
Gm13857, ENSMUSG00000060411, Gm23010, Dennd2a, Dennd11, Trbv3, ENSMUSG00000102622, ENSMUSG00000084422, Rny3, Krabd3, Gm16630, Gm5111, Gm45021, Malsu1, Igf2bp3, Mir148a, Gm6559, Rps19-ps14, Hoxaas2, Gm29430, Gm4872, Gm16499, ENSMUSG00000087670, Gm44185, Ggct,
ENSMUSG00000107755, Tnip3, A430010J10Rik, Il12rb2, ENSMUSG00000092746, ENSMUSG00000104690, ENSMUSG00000108496, Reep1, Gm44286, Hk2, ENSMUSG00000109556, Aup1, Htra2, Mthfd2, Gm43890, Cd207, Nat8f3, Nat8f2, Nat8f4, Gm44187, Rab7, ENSMUSG00000060416, Vmn1r40, BC048671, ENSMUSG00000107397,
Fbln2, Slc6a6, Gm22840, Gm43997, Gm44045, Rybp, Shq1, Gm43953, Gm44439, Gm16161, Slc6a1, Atg7, Tmem40, Cand2, Efcab12, Gm43866, Gm44103, Ret, Zfp9, Rad52, ENSMUSG00000097831, Il17ra, Gm44260, ENSMUSG00000108096, Tuba8,
Usp18, Iqsec3, Gm44823, Mir200c, Kcna5, Tigar, Cracr2a, ENSMUSG00000076327, Gm19065, Gm44371, Klrb1a, ENSMUSG00000107946, Clec1b, Clec1a, Klrk1, Klri2, Styk1, ENSMUSG00000107728, Cdkn1b, Ddx47, Gm22881, Atf7ip, Gm44140, Rerg, Recql,
Golt1b, Abcc9, Sult6b2, Rassf8, Gm15720, Tm7sf3, ENSMUSG00000107964, Ppfibp1, Klhl42, ENSMUSG00000085355, Etfbkmt, Gm5340, Prkcg, Gm44151, Tarm1, Oscar, Pirb, Pira13, Lilra6, Cdc42ep5, Eps8l1, Ppp1r12c, Gm45069, Zfp773, ENSMUSG00000098900,
ENSMUSG00000110105, Zfp541, Meis3, Dhx34, C5ar2, Gm45508, ENSMUSG00000065893, Dact3, Ptgir, ENSMUSG00000074355, Sympk, Gm44698, Ppp1r37, Ceacam19, Vmn1r-ps85, Zfp235, ENSMUSG00000088354, Zfp526, Dmac2, Gm44641, Sertad1, Kcnk6, Zfp790, Clip3, Nfkbid,
Cd22, Gm45094, Gm45096, Slc7a10, Rgs9bp, Gm44818, Siglece, Klk8, 1700028J19Rik, Gm28496, Napsa, Tead2, Cd37, Ppfia3, Mtag2, Gm45619, ENSMUSG00000110350, ENSMUSG00000110357, Ca11, ENSMUSG00000003271, ENSMUSG00000109602, Kcnc1, Gm15700, Gm45310, Gm45309,
Gm2788, ENSMUSG00000109203, Gm29296, Cyfip1, Nipa1, Gm44937, Pcsk6, Gm20684, Gm10974, ENSMUSG00000109329, 4833412C05Rik, Gm44946, B130024G19Rik, Gm44532, ENSMUSG00000109028, ENSMUSG00000109021, ENSMUSG00000108427, Gm44725, ENSMUSG00000108345, Gm45004, ENSMUSG00000069196, ENSMUSG00000089453, Kif7, Mesp1, ENSMUSG00000108757,
Ngrn, Vps33b, Prc1, Gm44967, Platr32, Adamtsl3, Gm39043, Abhd17c, Ctxnd1, Folh1, Ccdc89, ENSMUSG00000109037, ENSMUSG00000109268, Aqp11, Capn5, Gm44980, Map6, Gm45591, ENSMUSG00000065311, ENSMUSG00000109559, Or2at4, ENSMUSG00000053360, ENSMUSG00000110301, Numa1, Or52k2,
Trim68, ENSMUSG00000052749, Or52n20, Or52b2, ENSMUSG00000081911, Taf10, Mrpl17, Or2ag2b, ENSMUSG00000109861, Syt9, Ppfibp2, Dennd2b, Lyve1, ENSMUSG00000109968, Gm45615, Calca, Gm45025, Xylt1, Gm45236, Ccp110, ENSMUSG00000108979, Gm44550, Ldaf1, ENSMUSG00000109445, Dctn5,
Palb2, Gm45847, Gdpd3, Gm21984, ENSMUSG00000108760, ENSMUSG00000105918, Gm44759, Pycard, Gm45205, ENSMUSG00000108381, ENSMUSG00000108614, Plekha1, ENSMUSG00000086108, Gm9358, Cimap1a, Deaf1, Pidd1, Rplp2, Gm10575, Muc5b, Ifitm10, Prr33, ENSMUSG00000098859, ENSMUSG00000099151, ENSMUSG00000099240,
Tnfrsf26, E230032D23Rik, Mrgpre, Tgfbr3l, Rps16-ps3, Col4a1, Col4a2, Rab20, Atp11a, Gm15349, F7, F10, ENSMUSG00000091443, Upf3a, Gm16725, Vps36, Thsd1, Tpte, Slc25a15, 1810012K16Rik, Fgfr1, ENSMUSG00000087981, Adgra2, Gm45267, Lonrf1,
Gm10683, ENSMUSG00000081316, Micu3, Fgl1, Frg1, ENSMUSG00000084954, Gm45255, E030037K01Rik, Dctd, Neil3, Sap30, Hpf1, Gm45483, Cpe, Msmo1, Marchf1, Gm32568, Npy5r, Nat2, Gm10033, Gm25661, Lpar2, Mir7066, Uba52, Map1s,
Bst2, Colgalt1, Unc13a, Zfp709, Eps15l1, Gm45779, 1700030K09Rik, Ednra, 1700092C02Rik, ENSMUSG00000094594, Inpp4b, Ucp1, ENSMUSG00000084682, ENSMUSG00000074215, Mir27a, Mir24-2, Mir23a, Gm26532, Mir3074-2, Gm45608, Nacc1, Gcdh, Fbxw9, Wdr83, Wdr83os,
Zfp791, Gm45316, Neto2, Mir8109, Brd7, Gm45427, Gm39234, Gm45892, Gm33023, Ces2e, Ces2g, ENSMUSG00000099465, Nol3, E2f4, Hsd11b2, Atp6v0d1, ENSMUSG00000104168, Mir1966, Pard6a, Acd, Nrn1l, Gm45752, Esrp2, 1810019D21Rik, Smpd3,
Zfhx3, Cfdp1, Cmc2, Cenpn, Hsd17b2, ENSMUSG00000074065, Gm26971, Gm45894, Vps9d1, Drc4, 4732419C18Rik, Gm45866, Rab4a, Tarbp1, Gm45805, Gm32856, Ddi1, Mmp12, Mmp1a, Mmp10, Mir5618, Gm32014, Ccdc82, ENSMUSG00000111212, Hephl1,
Naalad2, Dnmt1, Icam5, ENSMUSG00000097439, ENSMUSG00000110915, Yipf2, Timm29, Gm47873, Elof1, Pigyl, Bmper, Gm25346, Acad8, Thyn1, Adamts15, Gm47481, Gm27201, Gm27163, ENSMUSG00000053889, Vwa5a, ENSMUSG00000110992, Gm21915, Gm48784, ENSMUSG00000110981, ENSMUSG00000111167,
Sc5d, Gm47345, Gm30373, ENSMUSG00000097617, Gm26306, Gm47230, Mpzl3, Gm48840, 2900052N01Rik, Gm47197, Usp28, Ppp2r1b, Gm25558, Arhgap20, Rdx, 4930550C14Rik, Rab39a, Tnfaip8l3, Ireb2, Hykk, Rps11-ps1, Larp6, Gm5122, Tle3, ENSMUSG00000074256,
Gm48193, Dis3l, Rab11a, Clpx, ENSMUSG00000111092, Plekho2, Oaz2, Csnk1g1, Snx22, Tln2, Anxa2, ENSMUSG00000086399, Gm10642, Gm32511, Gm38057, ENSMUSG00000104432, Prtg, Myo5c, Gm22938, Gm38254, Lrrc1, ENSMUSG00000099094, Gclc, Gm47818, Mto1,
Gm17324, Cd109, ENSMUSG00000111827, Senp6, Lca5, Gm37307, Gm38230, Prss35, Cep162, Gm28231, 4930524O08Rik, Gm17944, Plod2, B430319G15Rik, ENSMUSG00000101357, Gm16262, ENSMUSG00000065346, ENSMUSG00000101615, Zbtb38, Pxylp1, Slc25a36, Mras, Ifrd2, Gm16343, Lsmem2,
Sema3f, ENSMUSG00000088955, Gm23377, Prss43, Ccrl2, 4930520O04Rik, Gm26962, Gm48038, Gm18935, Gm2415, Ctdspl, Gm47320, Gm47070, Zbtb47, ENSMUSG00000097820, ENSMUSG00000092042, Gm35454, Gm47134, Tmem158, Slc6a20b, Ccr1, Ccr3, 2010315B03Rik, Gm14703, Porcn,
Ndufb11, Rbm10, Araf, Timp1, ENSMUSG00000118439, Septin6, C1galt1c1, Rbmx2, Mbnl3, Tmem185a, Xlr3b, F8a, Arhgap4, Renbp, Gm14846, Plxna3, Vbp1, Gm14748, Prkx, Prrg1, Gm14764, Pcyt1b, Spin4, Asb12, Gm9051,
Gm14802, Gm14808, Pdzd11, Kif4, ENSMUSG00000085314, Gm14902, Slc16a2, Atrx, Cysltr1, ENSMUSG00000081395, Armcx4, B230119M05Rik, Tceal9, Tceal1, Ripply1, Col4a5, Nxt2, Kcne5, Rtl9, Amot, Alas2, Mir3620, Gnl3l, ENSMUSG00000077743, Sms,
Gm15201, Ap1s2, ENSMUSG00000084689, Prps2, Arhgap6, Kdm5d, ENSMUSG00000102039, Gm37587, Mrpl15, Gm24765, Arfgef1, Gm37412, 4930444P10Rik, Eloc, D030040B21Rik, Gm29649, Mir206, Lincmd1, Mir30a, Fam135a, Gm37580, Bend6, Gm28631, ENSMUSG00000100280, Gm28415,
Lman2l, Cnga3, Lonrf2, Gm37309, Rnf149, Creg2, ENSMUSG00000097083, Gm37347, ENSMUSG00000102676, Fhl2, ENSMUSG00000099576, Mettl21e, ENSMUSG00000084817, Dnah7b, Gm31812, Mfsd6, Gm37863, Hecw2, Pgap1, Coq10b, ENSMUSG00000103030, Rftn2, ENSMUSG00000097649, ENSMUSG00000104310, 1700126A01Rik,
Spats2l, ENSMUSG00000089276, Gm18829, Carf, Gm29332, ENSMUSG00000082160, ENSMUSG00000083355, Icos, ENSMUSG00000085842, Pard3bos3, Platr12, 4933402D24Rik, Gm24788, Crygd, Gm28845, Gm28927, Gm28926, Gm28925, Ikzf2, Fn1, Apol7d, Rpl37a, Igfbp2, Gm29186, ENSMUSG00000100444,
Gm37503, Vil1, Wnt6, Cfap65, Gm50472, Gm28387, Rnf228, Sgpp2, Utp14b, Scg2, Ap1s3, Fam124b, 2310015K22Rik, Gm9747, Gm47955, Mir6353, Gm37738, Nmur1, Pde6d, Efhd1os, Ngef, Gm15374, Ugt1a5, Dnajb3, Ugt1a1,
Gm20528, Trpm8, Glrp1, Gm38130, 1700067G17Rik, ENSMUSG00000088371, Drc11, 4930434B07Rik, Prlh, Rab17, Ramp1, Gm19085, Gm29100, Gpc1, Rnpepl1, 5033417F24Rik, Gm28086, Ano7, Gm18666, 1810006J02Rik, Gm28466, Gm23497, ENSMUSG00000101224, ENSMUSG00000101386, Gm38026,
Cxcr4, Gm28857, Gm37084, Gm28914, Slc45a3, Gm29103, Cntn2, Pik3c2b, Ppfia4, Gm26783, Ptpn7, Gm26642, Tnni1, Inava, Gpr25, Gm26781, Gm37799, Gm24086, Nr5a2, Gm28501, Gm37101, ENSMUSG00000099808, Gm37470, B3galt2, Rgs18,
ENSMUSG00000096851, ENSMUSG00000097426, Gm47996, ENSMUSG00000100954, Gm37893, Nmnat2, Gm46246, Gm37669, Rgsl1, 4930532M18Rik, Soat1, Gm28694, Tex35, Cryzl2, Brinp2, Gm38302, Gm37328, Gm38329, Gm22489, Gm22671, Atp1b1, ENSMUSG00000087886, ENSMUSG00000102363, Gm37856, Gm7626,
Styxl2, Gpa33, Ildr2, Gm37904, Fam78b, Gm16701, Gm36980, Rgs4, Ccdc190, Gm6345, Gm10522, Fcgr2b, Fcgr3, Klhdc9, Cd244a, Mir7683, Gm37145, Crp, Or10j3b, Ifi213, Gm7871, Ifi204, Ifi211, Ifi205, Gm36536,
Smyd3, Tfb2m, Cnst, Gm38169, ENSMUSG00000104520, Gm37033, Gm37267, Lefty1, Gm37431, Cnih3, Gm37177, Fbxo28, ENSMUSG00000104022, Gm38358, ENSMUSG00000103478, ENSMUSG00000103942, ENSMUSG00000077571, Mir664, Gm38268, ENSMUSG00000104507, ENSMUSG00000102248, Gm37422, Vash2, Spata45, Gm38188,
Sertad4, Gm15867, Traf3ip3, Gm37650, Mir29b-2, Mir29c, Cd46, Iyd, Gm25515, Gm21781, Zc3h12d, Gm31904, Gm48724, Aig1, Gm24343, Gm48844, Gm40603, Adgrg6, Gm47769, Il22ra2, Il20ra, Rps2-ps3, Aldh8a1, ENSMUSG00000037535, ENSMUSG00000097107,
ENSMUSG00000097739, E030030I06Rik, Raet1e, ENSMUSG00000097352, Slc2a12, ENSMUSG00000112397, Tcf21, Vnn1, Gm40614, Gm15271, Ccn2, Med23, Mir6905, Arg1, ENSMUSG00000112758, ENSMUSG00000111970, Gm25016, ENSMUSG00000088978, Ptprk, Tpd52l1, Trdn, Zup1, Dse, Gm26564, Tspyl4,
Frk, Marcks, ENSMUSG00000111055, Gm48486, ENSMUSG00000111108, Ccdc162, ENSMUSG00000085666, Ostm1, ENSMUSG00000111293, Cd24a, Popdc1, Gm47017, ENSMUSG00000112212, Cep85l, Gm47641, Fam184a, Msl3l2, ENSMUSG00000055958, Gm53043, Oit3, Pcbd1, Tbata, Adamts14, Mir7662, Tacr2,
Stox1, Cabcoco1, Ccdc6, ENSMUSG00000037747, ENSMUSG00000112566, Gm22937, Gnaz, Adora2a, Ube2g2, Syde1, Casp14, Shc2, Gm47163, Bsg, Fstl3, Abca7, Mir6911, Abhd17a, Gm29093, Mir1982, Gng7, Slc39a3, Zfr2, Sirt6, Ankrd24,
Gm10778, ENSMUSG00000112110, Gm47560, Gm47561, Gm40723, Gm15344, Spic, ENSMUSG00000065005, Nr1h4, Bltp3b, Ikbip, Apaf1, Gm48126, Plxnc1, ENSMUSG00000089146, Gm47669, Gm47719, Gm47718, Gm24433, ENSMUSG00000096486, ENSMUSG00000112354, ENSMUSG00000111981, Dcn, ENSMUSG00000090665, Rlig1,
Rassf9, Gm15666, Lin7a, Gm47999, Gm23105, Nap1l1, Phlda1, Gm28592, Gm47865, Glipr1l3, Kcnmb4, Kcnmb4os2, Gm49344, D630029K05Rik, Gm10271, Gm5781, Lrrc10, ENSMUSG00000112796, Gm32141, Gm32365, Cpm, ENSMUSG00000112458, Gm37852, ENSMUSG00000112029, Tbc1d30,
Gm48591, Mir6412, ENSMUSG00000112417, Avil, Arhgef25, Shmt2, Nxph4, Rdh9, Il23a, Gm26876, Tmem198b, Gm11944, Pla2g3, Gm11951, ENSMUSG00000084170, Nefh, Gm25142, Myl7, ENSMUSG00000077524, Vstm2a, Gm12023, Gm37439, ENSMUSG00000093168, Gm12051, ENSMUSG00000085803,
Gm12055, ENSMUSG00000088010, ENSMUSG00000089103, Bcl11a, Gm23514, Gm12081, Gm23109, Rps27a, Clhc1, Gm12092, ENSMUSG00000083990, Erlec1, Cpeb4, 4930524B15Rik, Nsg2, Snrnp25, Rhbdf1, Mpg, Fbxw11, Fgf18, Gm12124, Slu7, Adra1b, Il12b, Gm12159,
Thg1l, Trim7, Gm12187, ENSMUSG00000082116, Or2y1e, Or2y1d, Or2y12, Rasgef1c, Gm26542, Adamts2, ENSMUSG00000085564, Zfp879, Zfp2, Rmnd5b, Tcf7, ENSMUSG00000049427, Sowaha, ENSMUSG00000054450, Il4, Gm24198, Slc36a2, Sap30l, 2010001A14Rik, Gemin5, 4930438A08Rik,
Wnt9a, Pld6, Mir6922, Flii, Slc47a1, ENSMUSG00000072847, Adora2b, ENSMUSG00000077457, Zfp287, Arhgap44, Mir744, Myh10, Mir3062, Kcnab3, Sox15, Zbtb4, Tmem95, Acap1, Gabarap, Asgr2, Mgl2, Wscd1, Spns2, ENSMUSG00000089224, Camkk1,
4732414G09Rik, Scarf1, ENSMUSG00000085088, ENSMUSG00000080701, Tmigd1, Ankrd13b, Eral1, Spag5, Gm11195, Sarm1, Poldip2, Vma12, Rab11fip4, ENSMUSG00000086474, Utp6, Rhbdl3, C030013C21Rik, ENSMUSG00000109297, Ccl8, Unc45bos, Slfn2, Slfn1, Gm48467, Slfn4, Gas2l2,
Mmp28, Hnf1b, Synrg, Aatf, Gm11431, Chct1, Bcas3os2, ENSMUSG00000089508, ENSMUSG00000069785, Mir21a, ENSMUSG00000095969, ENSMUSG00000096205, Gm11505, Gm23507, Scpep1os, Tmem100, Nme1, Nme1-nme2, Mycbpap, Chad, ENSMUSG00000089404, Ppp1r9b, Samd14, Itga3, Dlx4,
Dlx4os, Tac4, Nxph3, Hoxb9, Hoxb7, Hoxb6, Mir10a, ENSMUSG00000075589, Gm11537, Mir8103, ENSMUSG00000093013, Cacnb1, Gm11629, Gm11632, Ppp1r1b, Csf3, ENSMUSG00000088485, Gjd3, Krtap1-5, Krtap2-4, Krtap4-16, Krt15, Krt19, Hap1, Mir6928,
ENSMUSG00000092762, Tubg2, Vps25, LOC666331, ENSMUSG00000085594, ENSMUSG00000087216, Mpp2, Nags, Fam171a2, Meioc, Gjc1, Plcd3, Acbd4, Spata32, Mapt, LOC115487808, Milr1, Gm11707, ENSMUSG00000083356, Gm11712, ENSMUSG00000085245, Pitpnc1, Gm11656, Rgs9, ENSMUSG00000085324
